Pterygium Of Conjunctiva And Cornea
Homo sapiens, Harmonizome dataset DisGeNET Gene-Disease Associations

Link: https://www.disgenet.org/browser/0/1/0/C1867441
Set type: disease
Association: gene-disease associations curated from genetic association studies
Measurement: genetic association by data aggregation from genome-wide association and other genetic association studies

Genes (154):
IL6 CGA TP53 MMP1 UVRAG CCN2 ZEB2 MATN3 JUN HBEGF MMP9 CLU IGFBP2 MMP2 GABPA TAFAZZIN MBTPS1 LDLR COL3A1 SPARC GHRHR CYP1A1 COL4A1 ACE PDGFRA
MAPK1 S100A8 ALDH3A1 EGF PIK3CB PLK1 S100A1 TP63 CDKN2A CASP3 FOS ACTB PIK3CA TWIST1 S100A6 ZEB1 CTNNB1 EPHB2 PRDX1 CLDN4 PTEN GSTM1 TCF4 S100B EGFR
KRT4 MMP8 LAPTM4B CD34 GHRH SMN1 EFEMP1 PPP1R12A FLT1 GSTM2 ATRX CNTF S100A11 SAT1 MMP3 VIM ELN TGFB1 FBLN5 KRT12 RAD51 MAPK14 AIMP2 TERT PLD1
S100A9 AKT1 PSMB5 TRPV3 MTOR PIK3CG CKAP4 PCNA TRPV1 OGG1 SEMA7A APEX1 HIF1A BCL2 FN1 PLXNA2 FOSB KRT17 NFE2L2 CRIM1 LRP1 PECAM1 PDPN IPO13 WWOX
FGFR3 TNF POLDIP2 IL1RN POU5F1 IL1R1 LOX ICAM3 MDM2 CDKN1B CHI3L1 XRCC1 CXCL8 CXCR4 JUNB IGFBP3 PIK3CD GSTT1 FBN1 VEGFC VEGFA SMN2 RAD50 RPE65 AHSA1
MPRIP SMAD7 MYC CTLA4 FGF2 RYR1 JUND ICAM2 PLAU ANG RNF19A LYVE1 CHRNG CXCL12 PCYT1A VDR PTGS2 RIPK4 PRDX2 ST3GAL3 XRCC6 SPRR3 LOXL1 KDR PMAIP1
G6PD IRF6 CRK GRAP2
